Body Weight
Homo sapiens, Harmonizome dataset DisGeNET Gene-Phenotype Associations

The mass or quantity of heaviness of an individual. It is expressed by units of pounds or kilograms. (Experimental Factor Ontology, EFO_0004338)

Link: https://www.disgenet.org/browser/0/1/0/C0005910
Set type: phenotype
Association: gene-phenotype associations curated from genetic association studies
Measurement: genetic association by data aggregation from genome-wide association and other genetic association studies

Genes (52):
POC5, SH3RF1, COL4A1, GIPR, KLF9, GP2, ANAPC4, MSRA, PATJ, FHIT, PXYLP1, HIVEP2, DLG2, CCSER1, MC4R, CADM2, PIGU, INS-IGF2, TFAP2B, NIPBL, ILRUN, MAP2K5, SH2B1, POMC, RMC1,
FAIM2, GNPDA2, ZNF341, CDKAL1, RFX3, CDK6, PRKD1, MICA, PRMT7, FTO, CDYL, BDNF, GDF5, ZBTB38, HLA-B, INTS12, PCSK1, NRXN3, ADCY9, SEC16B, CALCR, ATXN2L, DGKG, ARHGEF38, WRAP53,
HRC, PAX8
